Organism: Gallus gallus
Source: miEAA, miRBase Family precursor

microRNAs (5):
- gga-mir-125b-2
- gga-mir-10a
- gga-mir-10b
- gga-mir-99a
- gga-mir-100

microRNA set: mir-10
